iModulon: entC/ubiC KO-2 iModulon
Species: Escherichia coli K-12 MG1655
Database: iModulonDB, dataset precise1k
Function: entC/ubiC KO and compensatory sad up-regulation
Category: Uncharacterized
Method: independent component analysis of an RNA expression compendium
Expression variance explained: 0.07%

Member genes:
- entC (b0593): isochorismate synthase EntC [Coenzyme transport and metabolism]
- glsB (b1524): glutaminase 2 [Amino acid transport and metabolism]
- sad (b1525): NAD(+)-dependent succinate semialdehyde dehydrogenase [Energy production and conversion]
- proQ (b1831): RNA chaperone ProQ [Signal transduction mechanisms]
- ubiA (b4040): 4-hydroxybenzoate octaprenyltransferase [Coenzyme transport and metabolism]
